microRNA set: dihydrolipoyl dehydrogenase activity (GO:0004148)
Species: Homo sapiens
Database: miEAA, GO Annotations indirect mature

microRNAs (2):
hsa-miR-16-5p hsa-miR-99a-5p
